Organism: Homo sapiens
Source: miEAA, miRTarBase mature

microRNAs (8):
hsa-miR-183-3p, hsa-miR-192-5p, hsa-miR-3127-3p, hsa-miR-335-5p, hsa-miR-4452, hsa-miR-4780, hsa-miR-493-3p, hsa-miR-6756-3p

microRNA set: ATP10D
